Disease: NPHP3-related Meckel-like syndrome
Species: Homo sapiens
Database: GenCC gene-disease validity submissions
Identifier: MONDO:0009966

Genes (1):
- NPHP3 (nephrocystin 3): supportive (autosomal recessive, Orphanet) PMID:18371931
